Therapeutic Target Database, clinical trial target

Drugs by highest clinical status
Phase 2: INCB00928
Phase 1: TP-0184
Patented: PMID27774822-Compound-Figure10Compound12 (inhibitor); PMID27774822-Compound-Figure10Compound4 (inhibitor)
Investigative: ML347 (inhibitor); LDN-214117 (inhibitor); PMID23639540C13r (inhibitor); PMID23639540C13d (inhibitor); PMID23639540C13a (inhibitor)

Function: Type II receptors phosphorylate and activate type I receptors which autophosphorylate, then bind and activate SMAD transcriptional regulators. Receptor for activin. May be involved for left-right pattern formation during embryogenesis. On ligand binding, forms a receptor complex consisting of two type II and two type I transmembrane serine/threonine kinases.
EC number: EC 2.7.11.30
Class: Kinase
Synonyms: TSR-I; TGF-B superfamily receptor type I; Serine/threonine-protein kinase receptor R1; SKR1; Activin receptor type-1; Activin receptor type I; ACVRLK2; ACTR-I
Gene: ACVR1
Target: Activin receptor-like kinase 2 (ALK-2)
